microRNA set: positive regulation of acute inflammatory response to non-antigenic stimulus (GO:0002879)
Species: Homo sapiens
Database: miEAA, GO Annotations indirect mature

microRNAs (20):
- hsa-miR-1247-3p
- hsa-miR-1289
- hsa-miR-1304-3p
- hsa-miR-224-3p
- hsa-miR-3194-3p
- hsa-miR-3198
- hsa-miR-4294
- hsa-miR-4309
- hsa-miR-431-5p
- hsa-miR-4694-3p
- hsa-miR-4695-3p
- hsa-miR-4772-3p
- hsa-miR-522-3p
- hsa-miR-5691
- hsa-miR-6514-5p
- hsa-miR-6736-3p
- hsa-miR-6787-3p
- hsa-miR-6805-3p
- hsa-miR-6890-3p
- hsa-miR-924
